Ornithine Transcarbamylase Deficiency (OTC Deficiency)
Rattus norvegicus, SMPDB, Enrichment Map gene sets

Identifier: SMP0000205
Note: members projected from human orthologs

Genes (12):
- Arg1 (arginase 1)
- Asl (argininosuccinate lyase)
- Ass1 (argininosuccinate synthase 1)
- Cps1 (carbamoyl-phosphate synthase 1)
- Gls2 (glutaminase 2)
- Glud1 (glutamate dehydrogenase 1)
- Got2 (glutamic-oxaloacetic transaminase 2)
- Gpt (glutamic--pyruvic transaminase)
- Otc (ornithine transcarbamylase)
- Slc1a4 (solute carrier family 1 member 4)
- Slc1a5 (solute carrier family 1 member 5)
- Slc25a15 (solute carrier family 25 member 15)
